Set: small first pharyngeal arch
Species: Mus musculus (genes given as human orthologs)
Database: Harmonizome dataset MPO Gene-Phenotype Associations
Description: reduced size of the first branchial arch (Mammalian Phenotype Ontology, MP_0006341)
Link: http://www.informatics.jax.org/searches/Phat.cgi?id=MP:0006341
Set type: phenotype
Association: gene-phenotype associations from phenotyping studies of knockout mice
Measurement: association by various assays depending on phenotype

Genes (11):
ADAM10 AKAP13 ALDH1A2 APH1A EFNB2 FOXO1 ITGB1 KCNH2 MAPK7 RERE TCOF1
